# UNCX

Organism: Homo sapiens
Source: Harmonizome dataset JASPAR Predicted Human Transcription Factor Targets 2025
Set type: transcription factor
Association: target gene-transcription factor associations predicted using known transcription factor binding site motifs
Measurement: association by computational motif search

UNC homeobox.  (NCBI Entrez Gene Database, 340260)

Genes (2500):
AKAP17A, H4C15, H3C7, CST8, MSR1, OPN1MW3, PRR23D2, OR8H2, SLC38A1, ZRANB1, DLC1, GYPE, ITGA10, PP2D1, TAAR8, TUSC3, CD163, CD200R1, GPR21, YY2, HTR3E, OR4K17, EVI5, OR4C6, OR9K2,
SLC5A12, SLC13A1, BUB1B-PAK6, POSTN, FCRLB, MMP12, OR8H3, CREB5, ABCA10, OR6C6, PCDHGA9, PCDHB14, OMD, OR8G1, CLRN3, PFDN4, TMEM212, API5, ZFAND2B, OR2L5, GMNC, OR8U1, MEF2C, TSPAN19, LRRIQ1,
FABP9, DUSP28, PSMA7, KLB, PTPRQ, LURAP1L, OR5T3, FABP2, OR52N4, PRPSAP2, OR5D16, TRIM49D2, OR2G6, CTR9, CFI, TMPRSS11B, SNX2, IBSP, ARTN, CCDC172, ZNF620, RGS18, ZNF619, ASMT, LRRC37A3,
UBE2E3, NLRP4, SPMIP7, DOT1L, COPS2, PDK4, ETFRF1, SLC25A46, UBA3, OR4K14, ZNF117, ERV3-1, IGSF5, TRIP4, PCLAF, MRPL48, KIF2B, RBM33-DT, DDI2, RGS1, IFNE, TAX1BP1, KIAA0408, PDE8B, ADH7,
EIF4EBP2, RNASE9, DNM3, OR7C2, CLDN12, OR4L1, ASB4, OR5L2, ASB14, SMARCAD1, SLCO1B3, SPTA1, OR4K2, CYLC2, EPYC, WFDC11, PCDHA6, GPRC6A, OR2M3, IQCJ, PLN, AFF1, HEPACAM2, GNAO1, CRB1,
OR6C3, OR8J3, FASLG, DCAF8L2, OR4S2, ZC3HAV1, GPHRA, PRR27, CSN1S1, DEFB112, OR2L2, HEPH, IL5, PTHLH, OR5D18, TMEM209, RNLS, TMED7-TICAM2, AICDA, VWA2, KLRC2, OR5AL1, SUCNR1, DYDC2, PCYOX1,
MARCHF2, FUT5, TM4SF20, H2BC4, TRIM48, TMEM17, OR4Q3, SPATA7, PCDHA3, ODAM, AKR1C1, OR2A25, KLRF1, TENT2, AGFG2, GPR141, FGF12, DNAI7, FAABTP, ASB11, ENTHD1, TRAFD1, OR52A1, CYP7A1, OR4N2,
RFPL4AL1, RFPL4A, PMF1-BGLAP, NIPSNAP3A, LIPI, GOLGA8N, SPRYD4, ETNK1, OR10K1, NDEL1, CPA5, FNDC7, HECA, TRIM64, KLHL41, OR10AG1, OR2L13, TAS2R10, CUBN, TSPAN6, PITRM1, SPATA9, LRRC69, LRRC70, TMPRSS11F,
ICE1, SCYL2, MIPEP, GSTA5, SULT1E1, GFRA1, CAPN7, COL14A1, IGSF6, OR2L3, GLRX2, FUNDC2, ADAM20, XPOT, DSCAM, PMEL, IMMP1L, PM20D2, FYCO1, RRH, GLMN, SLCO1B1, OR4K5, COBLL1, SOSTDC1,
PSKH2, S1PR1, IL9, TFEC, PGC, PLCL2, WDR41, SCN3A, TMEM156, PM20D1, CRYGS, HTR3B, OR5M3, STRIT1, OR13G1, TECTB, OR5K3, CMC2, OR10G8, OR4Q2, SPDYE8, GALNTL6, LHX8, COL28A1, CDC42SE2,
CXCL8, RXFP2, PCDHB12, MLPH, MALRD1, FIBIN, RAP1B, DTNA, NECTIN3, NOX3, DCBLD1, CSNK2A2IP, SLC18A1, CCDC7, KRTAP21-2, OR2T12, OR13A1, PIK3C2G, OR10G4, DEFB105A, DYNC2H1, CEPT1, TMPRSS11A, SNX24, ABCA9,
CYLC1, DMAC1, SUPT20HL1, PXDNL, SCHIP1, ZNF784, SPATA6L, MYRFL, OR1L4, PCDHGA10, CTSV, ROS1, PCDHA11, ZNF417, OR5AS1, DTD1, RBM14-RBM4, TRAK2, SHOC2, DGKB, ARHGEF18, EPC1, DACT1, GYPB, MOCS2,
PRDM9, TMEM39B, GNAT3, OR6F1, PRAMEF26, NYAP2, TLR1, TLR6, MRPS30, EBAG9, CCNB1IP1, OR5P3, CTLA4, SNCAIP, RIC8B, HSFY1, ZBTB33, CWC27, OR4C11, SCML4, TARP, IDS, BPNT1, OR5T2, SLC15A5,
ZMPSTE24, ELMOD1, HYAL4, CPNE2, TRAPPC3L, WDR76, MFAP1, RRAGB, ABCB1, CCDC152, GMNN, GABRA1, KRT24, DTHD1, OR10K2, ANKUB1, ZBBX, OCLN, CATSPERB, UBN2, SRI, CHGA, OR1Q1, DDX60L, ZNF681,
GNL3, DLX1, IL15, TRPM8, GPA33, GRIA1, DUXB, GJA8, SLC9A4, NPVF, FMO4, DEFB130A, FAM240A, SSU72L6, LRRN3, GJE1, MSRB3, CR2, CNTNAP2, CD200R1L, CRYAB, VPS72, L3MBTL1, PRKG2, ALG13,
CEACAM21, ARHGEF26, CXXC4, MYH15, ZNF585A, TRPC1, PCDHA10, ZNF536, ACY1, PCDHGA7, HESX1, DEFB114, OR5I1, CENPF, GYS2, OR8I2, EYS, CCNG1, LEKR1, MYPN, SPRY1, CTAGE8, LRRC19, UGT3A1, AGR3,
HTR4, ANGPTL3, OR5AR1, OR10A3, KRTAP22-2, CSGALNACT2, RSPH4A, SELENOI, DEFB119, NME9, IL36RN, VLDLR, NAPG, PSMC2, COL5A2, TOX4, STX19, DLGAP5, EHHADH, AGXT, EVI2B, EMB, TSLIG3B, COPS3, MAB21L2,
GABRG1, OR8K1, SUCO, CENPW, DPYD, CORT, CABLES1, OR11H7, ALG10B, OPN3, ZNF444, FAM240B, OR4M2B, OR2M2, ABCB5, RNF125, PCDHGB7, CLCA4, BCAS4, CLEC2D, DSPP, OR4P4, OR10A7, TNKS, CFHR3,
PCDHB15, NUBP2, OOSP1, OSTN, IGSF23, SMIM30, ELP4, KLHL15, PTPN22, POLR3B, CYSLTR1, DAPK1, APOH, PLGLB1, SLITRK6, TUBD1, ANKRD30B, LCOR, OR1A2, PPP1R9B, KLRK1, TMPRSS11E, ITFG1, LACTB2, ANO5,
RADX, H2AC11, OR5T1, MANBAL, A1CF, SLC26A3, SLC35F4, XIRP2, EBLN2, OR2T10, OR8H1, OR51F1, CD83, ADAM28, SPINT4, FAM110A, PPARG, OR4N5, OR8D1, CCR2, OR6C68, MGAT4C, OR56B2, ZNF596, OR10Z1,
CEP290, PTPRC, SOCS4, SPRR2E, YAP1, RTL8C, SLCO1B3-SLCO1B7, SCPPPQ1, OR52J3, FKTN, ASB15, SBDS, MANEA, DIRAS3, OR6C65, NXPE1, ANXA10, ZNF728, ATXN7L3B, OR4C45, DEFB126, SLC16A7, OR2A14, IQCF1, CPA4,
CCR8, CPAMD8, CEP128, BMX, CARD8, KCTD4, B3GNT5, GLRA2, CTNNB1, CSTL1, FPR1, B3GLCT, OPRPN, CPHXL, TRIM51, DPH2, NACA, GAR1, TRIM24, SULT1C4, CSTF3, NLRP11, PRAMEF6, SPINK13, OR1L8,
GPR52, SACK1B, SERTAD4, UTP20, LRIT3, ARHGEF33, VN1R5, PCNX4, SAMSN1, OTP, PLCL1, PROSER2, OR56B4, ABCA6, TCEAL4, NUDT15, SPINK6, FFAR2, ZNF280A, VN1R1, ZNF595, TEKT3, PCDHGA5, OR5D14, KRTAP19-8,
ACBD7, ELMOD2, TSHR, CASP8, CARD18, AGTR2, LIX1, AP1AR, EIF2S3B, ZPBP, GPC6, EFCAB5, SPIRE2, MORC1, FAM47B, PAFAH1B1, MSANTD3-TMEFF1, SPNS1, PNKD, OR5K4, BBS12, AMY2B, GLIPR1L1, VDAC3, YJU2B,
ARL14EP, CLVS2, PCDHA9, AASDHPPT, EPB41L1, OR6C74, OR6C76, ZNG1B, OR4F15, BRIP1, DNAJC12, OR5J2, MARS2, ANTXR2, PSKH1, CLDN34, OR4C16, NTMT2, PNLIP, TTC12, SNX31, TARS2, NSUN7, ZNF486, SENP8,
SCG2, ZNF90, RNF212B, SPTAN1, IGIP, CDRT4, MROH9, RASGRP3, SLC22A9, SLC23A1, OAS1, COG3, COPS5, MSANTD3, CACNG8, OR4F17, RIPOR1, C6orf89, OR6Y1, ZMAT4, FAM47E-STBD1, TMEM225B, HLA-DQB2, ZNF519, SALL4,
RASSF6, OR8S1, TBL1X, MTR, NKAPD1, INVS, MAGOHB, TVP23C-CDRT4, ITGAV, STARD3NL, OR14J1, NDNF, MPV17L, TRIM22, FRMPD4, VANGL2, GOLGA1, PEX7, CLEC17A, TRPA1, GOLGA8T, GOLGA8H, GOLGA8J, MS4A1, OR5L1,
NDUFA8, NBPF19, CDKL4, FKBP14, ACSS3, HLA-DMB, TRIM6-TRIM34, DEFB107B, CERKL, HDAC1, OR1B1, BPIFC, MACC1, CDC73, ERMP1, HMSD, DMAP1, SNRPN, OR5H6, IDO2, GZMH, OPN5, AP5M1, TMEM126A, MYH1,
MYH4, EIF4H, BRD3OS, SUGCT, FAM204A, DCD, NFATC4, PCDHGA3, ERMN, DEFB110, AGBL5, GRWD1, HTN3, STRADB, RNASEL, NUDCD1, ZNF664, TMEM176B, COL4A6, COL4A5, TAS2R9, KRTAP2-2, PSMB1, HFE, DCN,
PAGE5, EED, PFKM, RBMXL2, OR9Q2, ZNF670, ZFP69, ZNF292, SAYSD1, THEMIS, RNF133, CMTR1, TM4SF4, UGT1A5, FCGR1A, BCAP29, OR2J1, BAZ1A, MRPL58, TRIM51G, SRD5A3, LGALS9C, INSL5, PAG1, ANKRD44,
SLC16A9, CD1E, DYRK1A, LRRTM3, RB1CC1, IL38, SLC2A2, KCTD6, NUDT19, CYTIP, ZCCHC8, OR6N1, TDRKH, CHURC1-FNTB, RTTN, FCER1A, MGA, RRM2, SMR3A, KRT222, SPATA31E1, THADA, PALMD, MPZL3, ACSM4,
FLG2, BCAS2, IL34, EI24, CD101, SMTN, OTOL1, SGCG, FAM216A, MRO, MAGED2, SERF1A, SERF1B, GIMAP2, HECTD2, ADAD1, ASPN, FOLR2, OR4K1, BLK, GLYAT, TPBG, CD163L1, FGL1, TRIM13,
TRPS1, KLRC1, CCDC116, FIGN, ATP12A, SIN3A, CXCL11, DMXL1, CASP10, NPIPB11, PBRM1, OR2D3, POU2F1, TOR1AIP1, VSIG2, MRNIP, ASDURF, DEFB130B, SPATA13, ILDR2, TDRD15, ATP6V0A1, ZNF677, MAEL, SLITRK1,
THEM4, IFNG, CTIF, FBN2, GTPBP1, ARHGAP11B, PDE7B, SLC35G1, FAM24A, CFHR4, CLEC3B, BEST3, MS4A3, PAPOLG, HRNR, H4C7, SORBS3, SLC25A38, ZIM3, PDHX, PRKDC, OXSM, ZNF789, CCDC54, TYRO3,
SEC11C, UFM1, ZNF212, FUT9, ZNF737, SLC38A11, PCDHGA12, CNDP2, TDO2, OR2B11, THSD1, SGK3, PBOV1, HNRNPA1L2, FETUB, OR6M1, OSBPL9, OR5K2, PDCD2L, ENAM, RBBP6, COL4A2, IL12RB2, CCDC81, OR6C2,
SLAMF7, SLC11A2, CTNNBL1, TNPO1, CFC1, GCG, PROC, VDAC2, ANO3, PKD2L2, TMLHE, MYH8, A4GNT, YPEL2, C3AR1, HAO1, PHF24, FLACC1, WASH8P, GSTA1, GSTA2, PAMR1, MC2R, LDHD, GRAMD2B,
SIDT1, DMRTB1, CTSS, RPTN, SMIM19, RIPPLY2, DCTN6, VWA8, MAT2B, TCEANC, ALAS2, APPL1, PUS3, AGPAT4, CEP41, RNASE3, RNASE2, SNTG1, TMC1, CRY2, ARSF, DRAM2, PCDHB3, TIPARP, MEP1A,
SLC22A10, OR4N4, PRRG4, OR4F6, PRKCH, ZCCHC13, UTS2, OR52E1, SLC48A1, USP43, TMPRSS3, OR2T8, GORAB, SLF1, OR4N4C, IGBP1, KRTAP19-4, ATP6V0A4, BPIFA1, KCNJ13, RERGL, MAVS, SETD1B, KRTAP4-4, SLC22A7,
ITIH2, TAS2R13, TRPC6, OR10C1, DDIAS, OR5M1, STS, SEC23B, IL31RA, MRPL9, DEPTOR, KIFAP3, TCP11X2, OR8B12, NBPF4, CHRFAM7A, SZT2, PPIP5K2, MED8, HIGD1B, ZNF518A, OR2B2, GIN1, TLR8, PCBP2,
MAGEB17, PPP1R36, CXCL13, CFH, FBXO16, CDADC1, HLA-A, HMBS, FANCG, PLEKHF2, TRAPPC8, EPGN, IL13, ATAD1, RNASE12, SLC7A9, PRAMEF11, CTAGE15, ZNF546, ZBTB35, KCNK2, PCED1B, MRPL47, SLC40A1, CLK4,
MGST1, DEFB113, TSACC, PIN4, LIMK1, SCAP, CHD7, MPZ, OR51L1, CA13, HAUS6, FANCD2, XKR9, LMO7, PPP1R10, NCF1, PCDHB4, OR4K15, ADAM32, OR52H1, UPK3B, LDHA, GJA9, FAR1, OR11A1,
TEK, ZNF687, ARL14EPL, HTR3A, IMPG2, ZNF608, GPR32, DPY19L4, HAO2, NBDY, MRE11, GARS1, PHOX2B, ZNF112, PDK2, GOLGA8B, OR2T33, WIF1, KDM2B, PCDHGA1, IL20RB, CMC4, FAM174B, TAF2, KMO,
GEMIN2, KCTD3, TNMD, ZNF93, EYA4, PCDHGA11, SDC2, JCHAIN, CCDC38, TNIP3, GABRA2, MEF2B, DET1, IL17RD, CRISP3, TNFSF15, YOD1, PPARD, RFK, BTN3A2, OR6C70, LDHB, MICAL1, ACOT1, PCDHA4,
CCR6, OR51B2, SP140, UBLCP1, SLC9A9, SEMA3A, OR2L8, RFXANK, CCDC66, TRIM39, GBP2, CEP162, CD2AP, SLC7A13, MTRES1, PLAAT2, BORCS8-MEF2B, AGAP4, RNF128, DDHD2, ANKFN1, NXNL2, LMNB1, CLPSL2, APOL3,
LRRC31, ZFP30, KRTAP4-2, HFM1, FAM110B, CRIPT, RGPD1, OR2J3, TMEM191B, TGIF2LX, PTX3, MAGEB16, PPP3R1, SUCLA2, GRXCR1, SPDYE18, CLDN10, IARS1, PYDC5, VEGFD, VPS13A, IQCJ-SCHIP1, INPP4A, SERPINI2, OR4K13,
UGT2B10, NOX1, TRDMT1, SMC4, MYL1, GLIS3, VPS26A, OR13C5, NME4, ANKEF1, LRRD1, MYH10, BICRAL, GPR149, PLA1A, CUZD1, PCDHGA6, HSD17B3, TFAM, BNIP3L, WFDC13, ZNF766, NMS, RASSF8, ZNF43,
NPM1, USP20, CUL4B, MIER3, GTF2IRD2B, PLAUR, MECP2, CCDC18, TRIM60, RSPH14, GDF5, OTOR, SLC25A31, OR4D1, POC5, KDM1A, SPATA18, EPHA3, FGB, ABHD5, LPL, ZNF614, BAAT, PIBF1, ZNF14,
FAM153A, RUNX2, ST3GAL6, DNAL1, EDARADD, TIA1, FDXACB1, NTS, GASK1B, TEX46, F13B, TUBAL3, CFAP91, OR2K2, MKRN2OS, EXOSC10, CDPF1, NUP155, FUZ, GLT6D1, RPP14, ZNF66, KCNH7, LYZL1, PIAS2,
LPA, TPH2, PBDC1, PPP1R7, TSFM, MOGAT1, PPP2R3B, TMEM71, RPUSD3, SPRR1A, MITD1, OR2W3, VAMP7, FABP4, HADHB, RUNDC3B, SERPINE3, SLC35G6, RPL11, MYH14, MRPL30, RDH8, COL3A1, RBL2, PRRC2A,
ST6GALNAC5, FZR1, HTD2, PALS2, GALNTL5, NEIL1, LRRC17, SLCO1A2, PKIG, ARG2, RAD51B, AS3MT, OR51F2, HLA-E, PLA2G1B, PRDX1, MMRN1, ZC2HC1B, SCIN, BFSP1, CRYGA, PLK4, MYCT1, OR5K1, CTHRC1,
SPINK5, OR5B12, NELL2, KLRC3, SWT1, SACS, AKR1E2, CFTR, DSTN, ZMYM4, ZNF221, DNAAF4, CCDC200, OOSP4B, LRTM3, TPD52L3, C8A, TRMU, SMR3B, S100Z, RNF220, RFC3, OR51Q1, ATP6V0D2, ZNF821,
SLCO1C1, AP3S2, NPL, CPSF4, RPL14, BRSK1, SELENOP, RTL9, PLPPR2, FERRY3, FGG, NXF3, ANK2, OR2B3, OR6N2, CDH19, CT83, ZFHX4, FANCC, CHCHD2, SCO1, TAAR9, UNCX, OR9I1, LPAR4,
OR2AP1, CLPSL1, MFN1, GNG11, PCGF6, METTL2B, IFNAR1, MAPRE2, NKAPL, APOOL, ZNF124, SAMD9L, FOXC2, GRID2, CDC42EP3, SMU1, GLRB, ERCC1, POLR3F, RPL4, LYG2, ACAD10, WFDC10A, IQCB1, LUZP2,
REPIN1, SPINK14, GUCY2D, DUSP12, CASP1, KRT23, UGT1A3, LYRM7, GPR87, NEBL, MTFP1, TUT7, ETFBKMT, CMKLR2, FTCDNL1, FOXN3, LSM6, DBR1, POLN, APBB2, JAK2, GLRX5, PIH1D2, EFCAB3, ZNF708,
FBXO38, PRSS56, SLC24A4, GEMIN8, OR10G3, ZFP37, RAVER2, PLXNA4, OVCH2, CHD1L, HAUS3, CA1, HSD3B2, PCDHB6, CD40LG, HINT3, RBBP5, MTMR9, SYK, SEMA4B, SEPTIN14, RARS1, WDCP, ITPRID1, CADPS2,
TSPAN13, IFI35, ZNF674, BDNF, WASF2, PRPS1L1, GLIPR1L2, TMEM165, SMPD2, OR4A47, ASXL3, HLA-B, SLC38A9, CHIC1, FANCL, PPIG, BROX, C8B, BMPER, RMDN2, DENND1C, ALMS1, MUC15, CDKN3, XRRA1,
GABRR2, PCMT1, FATE1, EHF, ZNF2, GLYATL3, NANS, GULP1, CLEC7A, PRKG1, PMEPA1, PLGLB2, PPFIBP1, FSTL5, NFAT5, MED23, UQCRH, GABRG2, TTC36, OR10G7, PPP1R12B, IL33, SERPINC1, POLM, POLR1B,
DHRS9, NMUR2, CLCN5, MPG, FAM216B, DDX27, GNAS, GIMD1, TPX2, ICOS, SEC24C, ELK4, COX15, FGFR4, BRINP2, OR13D1, TMEM63B, CYLD, CCZ1B, TBR1, CACNA1D, AMTN, SCARB1, PCDHGB3, TTC39C,
DHDH, OR51A7, IL22RA2, CUTC, ATP11C, LCE1F, ENPP3, TMPRSS11D, MBNL1, MS4A6E, NEO1, TAS2R39, CLTC, LIPK, PCDHA5, PTP4A1, S100G, KRTAP6-2, TMEM178A, HIVEP2, NPIPB6, ZNF705A, OR51M1, MCM3AP, ABCC10,
RBL1, SPCS2, CLDN14, AK5, GPX8, SULT1B1, MIX23, PRXL2A, SGF29, MINDY2, GALNT17, CFAP73, SSU72L5, OR5D3, GOLGA8Q, CASQ1, NAT9, CHMP6, FUT2, GFRAL, GFM2, CDCA7, NSA2, APBB1IP, ITM2B,
ZBTB8A, SAP30BP, TSPAN33, CELA2B, IPO5, SLITRK5, SULT1C3, AGPAT5, OR2AE1, NEUROD6, DHRS2, TCEAL2, ZNF879, CPLX4, ADH6, ERC2, OR5V1, RFTN2, ZNF235, OR5F1, UQCRHL, KCNJ2, CRISP2, MS4A4E, PDE6H,
EDA, RALGPS2, ARID2, ING4, FBXW10, RECQL5, PCDHGC4, PYROXD1, TRIM49C, ZSCAN30, RPS8, SELENOK, H3-3A, GARIN4, SPATA31F1, DORIP1, KRTAP2-3, PTPMT1, MACROD2, SYT1, SKA3, IL26, SERPINB8, ERVV-1, KLHL10,
ALDH1B1, COX7A2L, ROCK2, SMIM18, HSD17B2, SSR3, PAGE2, ARL2BP, HOOK3, PRAMEF12, ZMIZ2, OR10R2, CXCR2, OR9A2, RPGRIP1L, PREX2, SUPT20H, NPAT, PCDHGB5, PCDHGB4, NEK4, KRTAP21-3, HTR2A, TM9SF4, KPNA2,
ZKSCAN1, NOP56, USP30, KIAA0825, ARGFX, PSMA4, TMPRSS15, CHP2, XPR1, MEST, SS18L2, ZNF396, JAM3, GALNT3, NEUROD1, MRGPRX3, ACADM, KRTAP13-4, G6PC2, KRTAP4-9, BSPRY, MPP2, LPGAT1, BMP4, TAS2R16,
TRIM42, TRDN, AOX1, DIMT1, PRODH, ZNF554, NDUFA9, SDCBP, OR2W1, MYOM2, FCRL5, SNX1, SNX7, DLAT, TUBB6, GJA10, NME5, ATG10, FDX1, TMEM244, PRODH2, UGT1A4, ZEB2, AIG1, SEZ6,
OR8A1, SLC26A2, ST13, LY86, IPO11, LRGUK, AKAP3, TAS2R7, ANGPT2, GDA, NT5C3A, DNASE2B, STXBP3, KRTAP23-1, RABEPK, ZNF770, OR6K3, OR6K6, RARS2, TMEM41A, ORC3, POP5, CNGA3, MRPS35, MFSD1,
SERPINA7, SHROOM3, OR2T6, BMP10, UFL1, TRPC7, STATH, BORCS7, CIAO2A, PPP4R3C, CCDC196, TMEM272, CENPVL1, H3C13, ZNF892, LRIF1, MGP, PI3, LRRK2, CAPZA2, P2RY12, HMHB1, OAZ3, SCFD1, BTNL2,
CTNNA3, MANSC1, TFAP2D, SCGB2A2, FER, OR10G9, WNT5B, ABRACL, DNAH11, CLCN3, HYDIN, DPPA4, TRIM43, B3GALT5, FMN2, NNT, ATG12, EPC2, WDTC1, CASP4, KITLG, IMMT, DEFB103B, PIGB, CPED1,
RTCA, PCDHB13, PRRG2, ENY2, MYOT, KRTAP15-1, OR10X1, SF3B5, OR9G9, HOXC12, ARID1B, MACROH2A1, GET1, NUDT4B, ALKAL2, GUCA1ANB-GUCA1A, GSDMB, INSL4, AZIN1, RMND1, PHF3, ZC3HC1, CDY1, SMAD5, CAV1,
UGT3A2, SMNDC1, EXOSC2, CCDC28A, DNAJB6, PRCP, TMEM52B, SRPRB, FGF7, RPL38, ZNF718, TCHHL1, OR2J2, CCDC141, MRPL50, DDX42, ADO, RHOF, CDY2A, ACR, PTPRM, APOBEC1, PLCB1, BPHL, SLC35A3,
PELI2, TMPRSS4, FLAD1, COQ8B, OOSP4A, OR9H1, DCPH1, ITGA1, TRIML2, LEUTX, SFRP4, PELO, MARVELD2, RPL37, DGKH, GRPR, PGBD2, PRL, GPR137B, OR2A42, COQ10B, GZMK, CEP164, LDB2, PHB1,
CHMP7, CCDC175, SERPINB3, SPATA19, NYX, CFAP126, RAB27B, LRAT, AEN, CSDC2, HOXA6, GPR65, PLAC1, INPP1, GLB1L3, ARL9, TAAR6, CHRNA9, CRISPLD1, SSB, DNPEP, CCDC179, LMOD3, PCDHGA4, KCTD20,
AAR2, ZNF621, POU1F1, PRAMEF10, NOX4, STAMBPL1, DYNC2LI1, ABT1, KLRB1, TNXB, CORO7-PAM16, MGME1, SMAD1, PNN, CNPY4, DNAJB13, KRTAP5-10, SEMG1, HVCN1, RPA4, PCDHGB2, DTWD2, PLA2G4A, TMEM150B, ZKSCAN3,
TAF6, OR4D10, OR4D11, ECM2, ANKRD36, ALOX15B, EXOSC3, GLTPD2, CHRM5, AKR1A1, DAZAP2, RCC1, C4BPB, GSTO1, LARP1B, OR5AC2, DNAJB1, ANXA1, LANCL1, OR4M1, HOXD11, AMPD2, CD37, ZNF483, ZNF484,
IDNK, OSBPL10, KRTAP4-8, ZNF160, HACD3, NDUFB5, ANKRD49, SLC10A7, CYP4A22, SPAG1, P4HTM, ADCYAP1, ZC4H2, RAD52, STK31, IFT80, MYO16, RASSF3, SLC43A3, OR51T1, MUC20, NPIPA5, SPDYE11, OR52B4, MROH2B,
KNSTRN, LY6G6F, KRTAP4-11, SLC26A11, FAM221A, ARHGEF10, SEPSECS, UFC1, MRPL54, KRT28, NCF2, OR2B6, SCOC, DIS3L, TSG101, THAP5, PPP1R9A, DEFB103A, TMEM144, PIGL, GMEB2, IFT22, SNX21, PYDC2, LCA5,
VIM, ESM1, PIK3CG, KRTAP22-1, DTX4, DTX2, NUP205, ZFP2, RGS21, PNPLA8, NPIPB7, SLC22A8, HADH, MRPS33, F8, VSIG1, MYL10, COMMD4, SPRR2A, DPP6, TNNC2, CXCL10, PLEKHA2, RIPK4, CRYBG1,
SNU13, CYRIA, REXO5, TCIM, PLAAT1, GARIN1A, IHO1, H2AC7, OR52P1, SPDYE12, NPIPB12, NICOL1, TMT1A, MBD3L2B, SSU72L2, SPMAP1, CT47C1, KRABD5, SRBD1, GSDMC, GCNT3, RAB33B, ZNF304, OR2T35, ZNF410,
TMEM252, KRTAP3-1, IFT43, ANKDD1B, PDHA2, RFPL4B, LSM8, CKMT1A, CKMT1B, RPAIN, GNE, AGAP3, ARL13A, MAPKAPK2, FBXO40, KIAA1210, MRPL19, DDX25, CCL15, OR52K1, TRIM58, SNURF, CPA2, SPO11, KLF5,
NOX5, KIF7, CLRN1, VNN1, KLHL5, GPR15, PLXNC1, SLC14A2, RBMXL3, KRTAP19-5, OLR1, PHC1, IL13RA2, DYTN, GBA3, BOLL, ACLY, TRIM23, DNAJC24, DNAJC21, ARHGEF9, PARL, ADGRF4, GLRX, CYP4Z1,
NCAPG, ANKRD1, ST18, SMG8, SH3YL1, OR14A2, LOXL1, OR10T2, MYRIP, KAT2B, OR4E1, TMEM222, SNAI2, KCNU1, GORASP2, LGALS3, MID1IP1, TTC8, MMP26, LBX1, SEC24A, STX7, PFDN2, OR4C15, INIP,
OR1L1, ATF6, ALDH16A1, OR12D2, GIMAP4, UCN3, CACNA1C, DCDC1, DUSP11, IL5RA, IPCEF1, PCDHB8, NDST4, SLMAP, MAGEA8, ACTG2, MAGEB10, LCE1C, NOTO, MBNL2, FSIP2, P2RY1, NSMCE1, MALSU1, MOSPD3,
OR5H1, RAB43, POMC, PTPRU, IFIT5, ACMSD, DSG1, LRP12, TIPE3, CNOT2, CCDC126, PPM1E, GTF2E1, COX8C, GPSM2, MYC, FRMD4A, TMPRSS2, RGMB, JADE3, OTUD3, TNNC1, YIPF4, RALGAPB, MEAK7,
H2AC25, MINDY4B, SERTM2, NHERF4, ARHGAP11A-SCG5, UPK1B, OR1S1, TRIML1, IL18RAP, PLAC8L1, GRID2IP, MMAB, SLC38A3, SREK1, OR4D6, HNRNPA3, CHST12, RRM1, ZC3H12D, ITGB5, SAMD9, PCDHA13, RMDN1, CNGB3, CAPZA1,
OR2F1, RPS23, TRIM50, CLEC4G, MTIF2, ADAMDEC1, CNKSR2, RB1, KLHL7, SERPINB11, EFCAB9, SYNM, ZNF3, ALPK3, TFAP2B, FEZF1, MIA3, SPATS2L, ZNF676, ACSM5, FAM47C, FZD9, LPAR6, PLOD1, ARMCX5,
UBB, VCAM1, OR5AK2, APOL6, EIF3CL, GPRC5C, GNB2, KRTAP9-3, GPR171, DCAF15, NLRP5, MAP4K4, EFR3A, CYP4B1, DZIP3, ST8SIA5, NCK2, BRPF3, UGCG, GAP43, PTCHD4, NRXN1, PLEKHM2, RNF6, MLNR,
PKN1, TDRD3, PLSCR4, HAS2, ROBO2, UNC45A, TRIM74, GPR22, MFAP5, C1GALT1C1, ASB12, XCL2, NOL6, DDR1, LARS2, SPICE1, THRAP3, MCM4, SGPP2, LIX1L, TGIF2LY, PCDHB7, TMTC3, CPNE3, PRMT1,
MTDH, RAB9B, RBM11, ZNF18, ZACN, PSMA6, SRR, ZNF99, COL10A1, LRFN3, GAPVD1, TNFSF13B, AXDND1, UGT2A3, UGT2A2, OR51B6, ARHGAP5, PRKCI, SETDB2, CABYR, SAA4, GPR82, SLC35A1, CLVS1, ATP6V1G2,
SPATA21, LYPLAL1, SLC25A4, USP40, LMNTD1, OR9G4, OR2T5, FKBP6, NFIA, MACROH2A2, SMIM40, H2BC5, PLAAT4, TLCD3B, NOPCHAP1, TRMT9B, TAFA4, POU2AF2, PRRT1B, CIMIP4, PGCKA1, OR52N5, WDR17, CLEC4A, CHCHD5,
STIM1, AARD, WDR3, KRTAP19-3, SLC19A1, ADAMTS19, METTL21C, DCLRE1B, TCAF1, CRLS1, BTK, ENPEP, SEMA6D, PDE6C, BCL2L2-PABPN1, CD2, PLEKHG7, RPL36A, TMEM179, ZNF445, RANGRF, ACYP1, COMMD5, GCNA, LOC101928965,
SLC60A2, NSRP1, PRKAR2A, PHACTR1, ERGIC2, PDE11A, ABI2, PPFIA4, MOB4, PGR, OSGEPL1, ZYG11B, FSHB, TTC14, SERPINA9, HTN1, KDM4D, ADNP2, PRAMEF14, ARL4A, MT2A, COPS7A, ATP2C1, PLSCR2, LRRC41,
POLDIP3, DUSP21, TIGIT, MRPL44, KPNA7, DEFB116, GPAM, BAG2, FZD6, FGF13, OR56B1, RHAG, PTBP2, PARP15, NOL11, KRTAP9-8, KRTAP9-4, GALNT6, SLC25A27, CCDC82, OR56A5, STK35, UTP6, TSHZ1, QRSL1,
ATOH1, C1D, STX8, CWC15, RTN4IP1, TRAF3IP2, TGFBR2, OR1L6, DTX3L, MATR3, MED7, OR10A6, IQCC, CRISP1, PKD1L3, SLC46A1, USP25, ARHGEF7, GRHL2, GUK1, VPS45, IFIT2, FAM43B, ZIC1, CDK7,
LECT2, GTF2E2, UBTFL1, CFAP52, DYNAP, RNF185, TAF15, CYP39A1, TSPAN1, RAB36, SRPK2, SLC2A5, AKNA, STX11, CNNM1, FKBP7, FAM13B, SELE, SQOR, RFLNB, FYB1, TLCD4, ATP23, PRAMEF13, CFAP299,
IFNAR2-IL10RB, SPICP3, NGLY1, ENOX2, PKHD1L1, IFI44, LHFPL3, SERPINB13, RGSL1, PLRG1, HBE1, TBK1, ANXA3, SLC10A5, HEXIM2, KCNJ5, CPNE6, LTBP4, TNFRSF19, OR51B5, WBP11, ZMYM6, HBG2, H1-7, OR14L1,
CT45A8, FCER1G, ITCH, FAM151A, MCCC1, OR8J2, COX5A, TRMT112, CRCP, TP63, RHBDD2, HLA-DQA2, SIRPD, TAS2R20, OR5W2, RPS21, TRIM59, NREP, CLASRP, CDH15, AKNAD1, TPSB2, OTUB1, POLR3G, HOXD4,
RBCK1, TMEM207, TBC1D19, NAALADL2, LYG1, DDB2, CT55, ERICH5, CNTF, PCTP, ALDH1L1, WDR70, AGO3, PHYHD1, LDLRAD4, KCNJ15, LACTB, OR2H1, GRIK5, ATP6V1C1, TAS2R40, NMRK2, DNAH9, MEIOB, PPP6R3,
TRIM64C, SPINT2, AMPD1, AREG, PRDX5, GRM3, SNRNP70, ALDH8A1, FAM9B, RAD50, MPP7, SUMF2, ASS1, CYP27B1, ATG4D, CFLAR, NT5E, TIMMDC1, KIF24, COPG1, CBY1, PPT2, NAA15, CLCC1, PRKAB2,
FAM3C, NME2, KRCC1, UNC13B, CAPNS1, TMEM248, PCDHB9, LIPH, NIPSNAP3B, ZBTB5, ARID3B, IFNA8, IFT140, HABP2, EIF2AK1, PPP1R15A, ATP13A3, PEX5, PTPRA, PPP1R42, RERG, PPIL2, ZNF575, ZNF578, CENPC,
PPP2R1A, WDPCP, OSCP1, CCDC125, SPDYE17, GKN2, ADPRH, ZNF460, ZNF680, SOAT2, UGT2A1, KGD4, PDCD6IP, OR4A5, SPATA31C1, TUBGCP5, SUDS3, HEXD, CRAMP1, H2AL3, CAVIN4, ZNF723, MEIOC, OTULIN-DT, OR5BS1

Link: https://ncbi.nlm.nih.gov/gene/340260
